resistance to chemicals: decreased (copper(2+))
Nakaseomyces glabratus CBS 138, Candida Genome Database phenotype annotations

Parent terms: is a resistance to chemicals: decreased

Genes whose perturbation gives this phenotype (3):
- AMT1: null, haploid, classical genetics PMID:1508182; unspecified, haploid, classical genetics PMID:8370529; null, haploid, classical genetics PMID:8370529
- MT-II (MT-II): null, haploid, classical genetics PMID:1339367
- MT-IIB (MT-IIB): null, haploid, classical genetics PMID:1339367
